Organism: Homo sapiens
Source: Enrichr library Achilles fitness
Set type: genes whose shRNA knockdown changes the fitness of a cancer cell line more than in other lines
Resource: http://www.broadinstitute.org/achilles

Fitness increased (61):
- ALDH1A1 (aldehyde dehydrogenase 1 family member A1)
- ANK1 (ankyrin 1)
- ANKRD17 (ankyrin repeat domain 17)
- ANXA1 (annexin A1)
- API5 (apoptosis inhibitor 5)
- ARG1 (arginase 1)
- ATP6V1G2 (ATPase H+ transporting V1 subunit G2)
- BCL2L1 (BCL2 like 1)
- BHLHE22 (basic helix-loop-helix family member e22)
- BRSK1 (BR serine/threonine kinase 1)
- CACNA2D1 (calcium voltage-gated channel auxiliary subunit alpha2delta 1)
- CCL26 (C-C motif chemokine ligand 26)
- CFD (complement factor D)
- CHI3L1 (chitinase 3 like 1)
- CNTRL (centriolin)
- CRYBB2 (crystallin beta B2)
- CSNK1G3 (casein kinase 1 gamma 3)
- CYB561 (cytochrome b561)
- CYP3A4 (cytochrome P450 family 3 subfamily A member 4)
- DYRK1B (dual specificity tyrosine phosphorylation regulated kinase 1B)
- E4F1 (E4F transcription factor 1)
- ELAVL1 (ELAV like RNA binding protein 1)
- ERI1 (exoribonuclease 1)
- FCGBP (Fc gamma binding protein)
- FCGR1A (Fc gamma receptor Ia)
- GLP1R (glucagon like peptide 1 receptor)
- GNG7 (G protein subunit gamma 7)
- GPR143 (G protein-coupled receptor 143)
- GUK1 (guanylate kinase 1)
- GZMH (granzyme H)
- H4C16 (H4 histone 16)
- HSDL2 (hydroxysteroid dehydrogenase like 2)
- HTR1D (5-hydroxytryptamine receptor 1D)
- HYLS1 (HYLS1 centriolar and ciliogenesis associated)
- KLK4 (kallikrein related peptidase 4)
- MPO (myeloperoxidase)
- MS4A2 (membrane spanning 4-domains A2)
- OGFOD1 (2-oxoglutarate and iron dependent oxygenase domain containing 1)
- OPN1LW (opsin 1, long wave sensitive)
- OPN1MW (opsin 1, medium wave sensitive)
- OPN1MW2 (opsin 1, medium wave sensitive 2)
- PBX2 (PBX homeobox 2)
- POP7 (POP7 ribonuclease P/MRP subunit)
- PRICKLE1 (prickle planar cell polarity protein 1)
- PTPN11 (protein tyrosine phosphatase non-receptor type 11)
- RAB5B (RAB5B, member RAS oncogene family)
- RIOK1 (RIO kinase 1)
- SERPINA4 (serpin family A member 4)
- SLC23A1 (solute carrier family 23 member 1)
- SPINK4 (serine peptidase inhibitor Kazal type 4)
- TFAP4 (transcription factor AP-4)
- TRIM33 (tripartite motif containing 33)
- TWNK (twinkle mtDNA helicase)
- TXNDC8 (thioredoxin domain containing 8)
- UBE2J1 (ubiquitin conjugating enzyme E2 J1)
- UGP2 (UDP-glucose pyrophosphorylase 2)
- URM1 (ubiquitin related modifier 1)
- ZMYM1 (zinc finger MYM-type containing 1)
- ZNF333 (zinc finger protein 333)
- ZNF485 (zinc finger protein 485)
- ZNF79 (zinc finger protein 79)

Fitness decreased (162):
TRPM3, PSMD11, PSEN1, GGT2P, RNF168, NUTF2, WNT9B, WDR18, BCR, MYOC, MED20, DDX6, SHLD2P1, SRSF1, TRIM7, OGT, FCGR2B, AP3B1, CSE1L, ZFP36L2, LSM3, PI4KAP2, PSMB1, SHLD2P3, SNRPF,
KDM3B, AIRE, SUZ12, ERCC2, HLA-G, COPB2, RPS17, USP10, LILRP2, EPRS1, PSMA4, CEPT1, FAM131B, PLS3, UTP4, LPAR4, MED30, SMARCA4, PRPF6, NUP214, ZC3H18, POLE2, PSMD12, AJAP1, RBMXL1,
USP5, CASP8AP2, PCDH17, MASTL, FRK, URI1, EIF2S2, ASNS, SOX10, GPN3, RBM8A, EEF1A1, HLA-A, AP2M1, IL21, TOPBP1, MED28, MCHR1, THOC3, ATR, POLR3B, SSRP1, APC, LOC442028, SMU1,
NUP205, DRP2, NDUFAF1, MED14, SIX6, FRAT1, SOX5, INSM2, PSMB6, TNP1, GJA4, RUVBL1, DHX37, EGLN1, LOC728554, RP1, EIF4E, POLR2G, SCN2A, MUC7, TOMM40, IMPACT, ZNF560, GLRX2, RPP40,
WWTR1, SMARCB1, TRIM58, PABPN1, ARF4, FOXI1, GBA1, PSMD8, PSMA7, CENPA, ILF3, FAU, RAN, ATCAY, PSMD2, HLA-J, DDX52, MDC1, PSMB7, SLC25A40, CCR10, H2AC17, MAD2L1, PKM, CTNNBL1,
HLA-B, ISCU, PPIE, CCNK, OIP5, HLA-H, SEC24C, RPS12, RBMX, CCL19, MRPL37, SHLD2, NUP54, DDX27, GGT3P, EIF3J, RNPS1, GGT1, GGTLC2, USP20, ARHGAP15, ATF4, DHPS, KRR1, GPR174,
CNNM4, THOC7, CEBPD, DDX51, PTPN1, PRPF38A, SKA2, PSMC4, RPAP1, CLSTN2, TAF8, RALBP1

Set: A2058-skin
